# Nr2c2

Organism: Mus musculus
Source: miEAA, miRTarBase mature

microRNAs (7):
- mmu-miR-136-5p
- mmu-miR-15a-5p
- mmu-miR-15b-5p
- mmu-miR-181a-5p
- mmu-miR-24-3p
- mmu-miR-324-3p
- mmu-miR-541-5p
